Adipose Progenitor cell:Abdominal Adipose Tissue
Homo sapiens, Enrichr library CellMarker Augmented 2021

Set type: marker genes of a cell type
Resource: http://biocc.hrbmu.edu.cn/CellMarker/

Genes (94):
OBSL1 MEX3A GAP43 TRAPPC13P1 FIGNL2 ZNF423 TRO LRRTM1 NKAIN1 ST8SIA2 MAGEL2 CPXM1 VANGL2 IGDCC3 MYCN MSI1 TNNI3 DIO3 AMHR2 FREM1 IGFBPL1 HRC LEFTY2 CAPN6 LIN28B
SOX11 ART5 TRIM71 CECR2 BTBD17 SMTNL2 DCX FRZB PCDHA2 CDO1 STMN2 GPC3 NES RND2 SHC2 ASTN1 QPRT CRABP1 GYG2 AFP PRTG HFM1 SEMA5B PHYHIPL RASL10B
GAL3ST3 RELN LINGO1 COL26A1 TRIM24 TAC3 TUBB2B FBN3 IGF2 PAQR9 RCOR2 CNTFR SALL2 PLPPR1 CBLN1 ACVR2B RNASEH1P1 SOX3 SLC18A3 RTL1 NREP SLC7A3 ACTC1 IGSF1 IGDCC4
TCF15 HCN4 TMEFF1 BEX1 CLDN6 FNDC5 NKAIN4 IGF2BP1 PLPPR3 IGLON5 TMSB15A KCNH2 DLK1 DUSP26 DGKK SORCS1 SPSB4 TET1 COL2A1
